# low-density lipoprotein particle receptor binding

Organism: Macaca mulatta
Source: Gene Ontology annotations
Aspect: molecular function
Evidence codes: IBA biological aspect of ancestor; IEA electronic annotation; ISS sequence or structural similarity

Binding to a low-density lipoprotein receptor.

Genes annotated directly (4):
- MESD (mesoderm development LRP chaperone): enables, IBA; IEA
- APOB (apolipoprotein B): enables, IBA; IEA
- LRPAP1 (LDL receptor related protein associated protein 1): enables, IEA; IBA
- APOE (apolipoprotein E): enables, IEA; ISS

Genes annotated directly: enables, IEA (17):
- ANKRA2 (ankyrin repeat family A member 2)
- AP2A1 (adaptor related protein complex 2 subunit alpha 1)
- APBB3 (amyloid beta precursor protein binding family B member 3)
- APOA5 (apolipoprotein A5)
- CLTC (clathrin heavy chain)
- CLU (clusterin)
- CRP (C-reactive protein)
- DKK1 (dickkopf WNT signaling pathway inhibitor 1)
- DNAJA1 (DnaJ heat shock protein family (Hsp40) member A1)
- HSP90B1 (heat shock protein 90 beta family member 1)
- LANCL1 (LanC like glutathione S-transferase 1)
- LDLRAP1 (low density lipoprotein receptor adaptor protein 1)
- PCSK9 (proprotein convertase subtilisin/kexin type 9)
- PICALM (phosphatidylinositol binding clathrin assembly protein)
- SACS (sacsin molecular chaperone)
- SNX17 (sorting nexin 17)
- SYT1 (synaptotagmin 1)

Identifier: GO:0050750
Synonyms: LDL receptor binding; low-density lipoprotein receptor binding
Parent terms: is a lipoprotein particle receptor binding
